# Fusion of the cerebellar hemispheres

Organism: Homo sapiens
Source: DisGeNET, all sources
Class: Finding

Score 0.1 to 0.3 (6):
- POMT1 (protein O-mannosyltransferase 1)
- GMPPB (GDP-mannose pyrophosphorylase B)
- POMT2 (protein O-mannosyltransferase 2)
- POMGNT1 (protein O-linked mannose N-acetylglucosaminyltransferase 1 (beta 1,2-))
- FKRP (fukutin related protein)
- POMK (protein O-mannose kinase)

UMLS: C1866131
